Organism: Homo sapiens
Source: Alliance of Genome Resources disease annotations
Evidence codes: IAGP association of genotype and phenotype

Associated genes (1):
- CNOT1 (CCR4-NOT transcription complex subunit 1): implicated, IAGP

Disease: holoprosencephaly 12
A holoprosencephaly that is characterized by abnormal separation of the embryonic forebrain resulting in dysmorphic facial features and often, but not always, impaired neurologic development and that has material basis in heterozygous mutation in the CNOT1 gene on chromosome 16q21.
Identifier: DOID:0081398
Synonyms: holoprosencephaly 12, with or without pancreatic agenesis; HPE12
Parent terms: is a autosomal dominant disease; is a holoprosencephaly
